# skin of preputial swelling

Organism: Mus musculus
Source: Alliance of Genome Resources curated wild-type expression
Aspect: anatomical structure

Genes expressed here (7):
- Col17a1 (collagen, type XVII, alpha 1): (TS21, RNA in situ) PMID:20510229
- Cxcl14 (C-X-C motif chemokine ligand 14): (TS21, RNA in situ) PMID:20510229
- Dsc3 (desmocollin 3): (TS21, RNA in situ) PMID:20510229
- Gja1 (gap junction protein, alpha 1): (TS21, RNA in situ) PMID:20510229
- Krt5 (keratin 5): (TS21, RNA in situ) PMID:20510229
- Sostdc1 (sclerostin domain containing 1): (TS21, RNA in situ) PMID:20510229
- Wnt7a (WNT family member 7A): (TS21, RNA in situ) PMID:20510229

Identifier: EMAPA:36476
Parent terms: part of preputial swelling
